# Intestine Small

Organism: Mus musculus
Source: miEAA, miRWalk Organs mature

microRNAs (1):
- mmu-miR-194-5p
